microtubule-based movement
Mus musculus, Gene Ontology annotations

A microtubule-based process that results in the movement of organelles, other microtubules, or other cellular components. Examples include motor-driven movement along microtubules and movement driven by polymerization or depolymerization of microtubules.

Identifier: GO:0007018
Parent terms: is a microtubule-based process
Child terms with annotated genes: cilium movement (294); transport along microtubule (196); establishment of mitochondrion localization, microtubule-mediated (32); microtubule sliding (5); chromosome movement towards spindle pole (8); microtubule plus-end directed mitotic chromosome migration (1)
Aspect: biological process
Further genes annotated only to more specific terms: 434
Evidence codes: IBA biological aspect of ancestor; IDA direct assay; IEA electronic annotation; ISO sequence orthology; ISS sequence or structural similarity; TAS traceable author statement

Genes annotated directly (9):
- Dynlt2a1 (dynein light chain Tctex-type 2A1): acts upstream of or within, IDA PMID:11278908 | involved in, IBA
- Ktn1 (kinectin 1): acts upstream of or within, TAS PMID:11486041 | involved in, IEA
- Dync1li1 (dynein cytoplasmic 1 light intermediate chain 1): acts upstream of or within, ISS PMID:11243854 | involved in, IEA; ISS; IBA; ISO
- Rab11a (RAB11A, member RAS oncogene family): acts upstream of or within, ISO
- Actr10 (ARP10 actin-related protein 10): acts upstream of or within, IDA PMID:10525537
- Rab11fip3 (RAB11 family interacting protein 3 (class II)): acts upstream of or within, ISO
- Bicd2 (BICD cargo adaptor 2): acts upstream of or within, IDA PMID:11483508 | involved in, IBA
- Klc1 (kinesin light chain 1): involved in, TAS PMID:9624122; IBA
- Klc2 (kinesin light chain 2): involved in, TAS PMID:9624122; IBA

Genes annotated directly: involved in, IEA (41):
Dnah6, Kif1b, Dnah5, Dnah14, Kifc3, Dnhd1, Stard9, Dnah8, Dnah1, Dnah11, Kif5a, Dnah7b, Kif11, Kif17, Kif18a, Kif16b, Dync2h1, Dnah3, Dync1i1, Kif18b, Kif4, Kif1a, Dnah17, Dnah10, Kif1c,
Dnah7a, Kif24, Kifc2, Dnah12, Kif28, Dnah9, Dync1h1, Kif5c, Dnah7c, Kif26b, Rabl2, Ift81, Kif5b, Kif3a, Dnah2, Dync1i2

Genes annotated directly: involved in, IBA (9):
Klc4, Dynlt2b, Dynlt5, Dynlt1b, Drc5, Kifap3, Dynlt4, Dynlt3, Klc3

Genes annotated directly: involved in, IEA; IBA (28):
Cenpe Dync1li2 Dynlrb1 Dynlrb2 Kif12 Kif13a Kif13b Kif14 Kif15 Kif19a Kif19b Kif20a Kif20b Kif21a Kif21b Kif22 Kif23 Kif27 Kif2a Kif2b Kif2c Kif3b Kif3c Kif6 Kif7
Kif9 Kifc1 Kifc5b

Shown not to apply (1):
- Kif26a (kinesin family member 26A): involved in, IDA PMID:19914172
